# CAMK2D (calcium/calmodulin dependent protein kinase II delta)

Organism: Homo sapiens
Source: KEA3, Cheng.KSIN library
Content: kinase-substrate interactions compiled by Cheng and colleagues

Substrates (14):
ANKRD28, BMX, CACNB2, CTTN, HDAC4, HSF1, LIMA1, MAPK1, NR0B2, PRKACA, PRKCD, RIPK3, SCN5A, TPD52
